Organism: Pseudomonas aeruginosa PAO1
Source: Gene Ontology annotations
Aspect: biological process
Evidence codes: IBA biological aspect of ancestor

Genes annotated directly (1):
- gcdH (glutaryl-CoA dehydrogenase): involved in, IBA

GO term: fatty-acyl-CoA biosynthetic process
The chemical reactions and pathways resulting in the formation of a fatty-acyl-CoA, any derivative of coenzyme A in which the sulfhydryl group is in thiolester linkage with a fatty-acyl group.
Identifier: GO:0046949
Synonyms: fatty acyl CoA biosynthetic process; fatty-acyl-CoA anabolism; fatty-acyl-CoA biosynthesis; fatty-acyl-CoA formation; fatty-acyl-CoA synthesis
Parent terms: is a fatty-acyl-CoA metabolic process; is a acyl-CoA biosynthetic process; is a fatty acid derivative biosynthetic process
